LBX2 (ladybird homeobox 2)
Homo sapiens, ChEA3 tissue library, circulatory

Content: genes co-expressed with the factor in samples of this tissue

Co-expressed genes (300):
ALX3, PIAS4, TUT1, ZNF341, DENND6B, MTHFSD, VPS37D, FSD1, ASB16, HOXD1, EPOR, C17orf100, EXD3, NAIF1, FBXO44, TTC21A, PPT2-EGFL8, HDDC3, FAM53A, HEXIM2, BCAN, KRTAP5-2, C11orf91, GOLGA8H, TOP3B,
ZNF579, RP11-178C3.8, HGS, ZGLP1, LYRM9, GNB1L, ZNF653, ZNF212, FRS3, FNDC11, ANO7L1, RHBDD3, INCA1, ALKBH4, ZNF205, AC005077.14, PLCH2, POLL, BORCS6, CCDC183, NANOS3, KIF28P, CDR2L, NYAP1, ZNF768,
CBARP, AOC2, CTB-50L17.10, HSD17B1, TPRN, PCSK4, WDR25, HSD17B1P1, NFKBIL1, SLC43A2, AP5Z1, TTC38, ALOX12, TRBJ2-7, GALE, PHOSPHO1, ZNF385A, CCDC154, LRSAM1, ESS2, SLC9A5, ZNF764, TOR4A, C1orf35, PPAN-P2RY11,
SLC4A11, ZNF837, CARD9, CEL, GOLGA8K, MGAT5B, SOX15, SNAPC4, GDF1, SLC26A11, MARCHF2, AGFG2, SDCBP2, CPTP, DOLPP1, ANKRD16, SCNN1D, CYSRT1, ZNF696, TMEM102, ZNF581, HTR1D, SRC, SIRT6, ASMTL,
URAHP, SPATA25, CCDC188, ETNK2, GPAA1P1, ARHGAP39, INTS15, ZNHIT2, LRRC47, PYY2, RAPGEFL1, ZC2HC1C, REXO1, TEPSIN, HOXB8, DUX4L50, TBKBP1, ZNF446, CLASRP, SHISA5, RAB5C, OVCA2, RP11-599B13.6, TSPEAR, ASPHD2,
PPP1R37, RANBP3, MADCAM1, DNAAF19, INO80B, FCHO1, CTD-2135J3.4, RCE1, CACNG6, PHC1P1, SUMO2P17, OXLD1, METTL25B, UBTD1, EPOP, RP11-330H6.5, DNMT3B, HIC2, PLEKHM1, DUSP7, SMURF2P1, GATAD2A, PAOX, AC018755.16, PLPPR3,
LMTK3, DNASE1L2, LMTK1, ZNF213, GTPBP3, SEMA6B, DNAH17, ZSCAN22, HID1, DUSP8P5, SIN3B, PARS2, TSNAXIP1, RGS19, HGFAC, INPP5J, UCN, ZBTB42, FANCE, VPS9D1, APBB1, EFNA3, PLAAT1, HYAL3, ZNF771,
ZNF524, TRIP6, BCAR1, LRRC75B, CACNA2D4, SPACDR, F8A2, APBA3, CNP, TMEM175, SGTA, C19orf81, FAM182B, TMCC2, ARL8A, FCHSD1, ZNF775, SLX9, FAM3D, LRRC71, CCDC24, FBXW9, CACTIN, SCO2, ENKD1,
CDRT4, PIGQ, CFAP184, TRIM46, RP11-34P13.15, TCEA2, TSC22D4, FOXA1, LTB4R, TMEM86B, SPINDOC, RP11-302M6.4, AC112497.1, PDLIM4, GRID2IP, RP11-411B6.6, ABCG4, MMP25, OGFR, SLC25A42, ASB6, ANKRD23, TSSK5P, ZNF786, HBQ1,
R3HDM4, CDK2AP2P2, CLDN15, ZNF628, SLC45A1, ANKRD13B, PGLS, ZNF319, TACO1, ASIC3, RP4-669L17.8, TMEM74B, NDOR1, CEP164, RP11-100G15.7, ZNF425, ZNF598, AGAP2, FKBPL, INPP5E, ACSF2, TICAM1, PPCDC, RHPN1, RNF31,
SPHK2, GJD3, PPP1R35, GDF15, PEX11G, POM121B, HS1BP3, STX1A, CCDC137, TMEM240, COL11A2, HCFC1R1, RP11-216L13.17, CFAP119, GET4, ATP5MF-PTCD1, PFN1P6, NADK, TRPV1, HOXB6, TTLL11, CTA-963H5.5, ARMC7, CHMP6, IL4I1,
RP11-34P13.16, ZFP92, TBC1D3, FAM131A, RP11-250H24.2, ATG4B, ADAT3, MIR1199, GRINA, XKR8, CERS1, ZNF512B, GLDC, EPHA2, CLBA1, SPATA20, SH3GL1P3, TIMM44, BORCS8-MEF2B, EMC6, SIRT4, GDPD3, MRPL34, CTNNBIP1, ZNF282
